LINC00887 (Homo sapiens): relations recorded in curated interaction databases

LINC00887 interacts with TRIM54 (BioGRID) [PMID 31391242].